Organism: Mus musculus
Source: Gene Ontology annotations
Aspect: biological process
Evidence codes: IDA direct assay; IPI physical interaction

Genes annotated directly (3):
- Csf1r (colony stimulating factor 1 receptor): involved in, IDA PMID:19017797; IDA PMID:19100238
- Csf1 (colony stimulating factor 1 (macrophage)): involved in, IDA PMID:19017797
- Dok1 (docking protein 1): acts upstream of or within, IPI with Csf1r PMID:10585470

GO term: macrophage colony-stimulating factor signaling pathway
The series of molecular signals initiated by the binding of the cytokine macrophage colony-stimulating factor (M-CSF) to its receptor on the surface of a target cell, and ending with the regulation of a downstream cellular process, e.g. transcription.
Identifier: GO:0038145
Synonyms: M-CSF signaling pathway; macrophage colony-stimulating factor signalling pathway
Parent terms: is a cytokine-mediated signaling pathway; part of cellular response to macrophage colony-stimulating factor stimulus
